Organism: Homo sapiens
Source: Enrichr library Rare Diseases AutoRIF Gene Lists
Set type: genes associated with a disease
Resource: https://amp.pharm.mssm.edu/geneshot/

Genes (20):
- FLNA (filamin A)
- CYCS (cytochrome c, somatic)
- CD46 (CD46 molecule)
- VWF (von Willebrand factor)
- GP9 (glycoprotein IX platelet)
- ITGB3 (integrin subunit beta 3)
- TUBB1 (tubulin beta 1 class VI)
- ABCG5 (ATP binding cassette subfamily G member 5)
- ITGA2 (integrin subunit alpha 2)
- GP1BB (glycoprotein Ib platelet subunit beta)
- F8 (coagulation factor VIII)
- ANKRD26 (ankyrin repeat domain 26)
- GATA1 (GATA binding protein 1)
- MYH9 (myosin heavy chain 9)
- EFS (embryonal Fyn-associated substrate)
- GP1BA (glycoprotein Ib platelet subunit alpha)
- ABCG8 (ATP binding cassette subfamily G member 8)
- ICAM1 (intercellular adhesion molecule 1)
- VWA1 (von Willebrand factor A domain containing 1)
- MSC (musculin)

Gene set: Pseudo-Von Willebrand disease
